regulation of mechanosensory behavior (GO:1905790)
Caenorhabditis elegans, WormEnrichr library GO Biological Process 2018

Set type: genes annotated to a Gene Ontology biological process

Genes (10):
- mec-7 (Tubulin beta-1 chain)
- mec-2 (Band 7 domain-containing protein;Mechanosensory protein 2)
- mec-5 (uncharacterized protein)
- mec-15 (F-box/WD repeat-containing protein mec-15)
- mec-4 (Degenerin mec-4)
- mec-10 (Degenerin mec-10)
- mec-9 (Kunitz/Bovine pancreatic trypsin inhibitor domain protein)
- mec-14 (NADP-dependent oxidoreductase domain-containing protein)
- mec-6 (Mechanosensory abnormality protein 6)
- mec-12 (Detyrosinated tubulin alpha-3 chain)
